Organism: Homo sapiens
Source: DisGeNET, all sources
Class: Disease or Syndrome

Score 0.3 or more (2):
- IGHG2 (immunoglobulin heavy constant gamma 2 (G2m marker))
- IGKC (immunoglobulin kappa constant)

Score below 0.1, mostly text-mined (8):
HLA-A, IGHG3, MBL2, XIAP, BTK, HFE, IL4, COPD

Disease: IgG Deficiency disorder
UMLS: C0162539
